Organism: Homo sapiens
Source: miEAA, NPInter precursor

microRNAs (2):
- hsa-mir-181c
- hsa-mir-181d

microRNA set: ENTPD6
